GO term: positive regulation of deadenylation-independent decapping of nuclear-transcribed mRNA
Species: Bos taurus
Database: Gene Ontology annotations
Description: Any process that activates or increases the frequency, rate or extent of deadenylation-independent decapping of nuclear-transcribed mRNA.
Identifier: GO:1901835
Synonyms: activation of deadenylylation-independent decapping; positive regulation of deadenylylation-independent decapping; up regulation of deadenylation-independent decapping of nuclear-transcribed mRNA; up regulation of deadenylylation-independent decapping; up-regulation of deadenylation-independent decapping of nuclear-transcribed mRNA; up-regulation of deadenylylation-independent decapping
Parent terms: is a positive regulation of mRNA catabolic process; is a regulation of deadenylation-independent decapping of nuclear-transcribed mRNA
Regulates: positively regulates deadenylation-independent decapping of nuclear-transcribed mRNA
Aspect: biological process
Evidence codes: IEA electronic annotation; ISS sequence or structural similarity

Genes annotated directly (1):
- ZFP36 (ZFP36 ring finger protein): involved in, IEA; ISS
